# Nr2f1 (nuclear receptor subfamily 2, group F, member 1)

Organism: Mus musculus
Source: RegNetwork

Targets (188):
Mir1901 Mir1906-1 Mir1928 Mir1954 Mir2137 Mir21b Mir2861 Mir3960 Mir3965 Mir466q Mir484 Mir496b Mir5101 Mir5106 Mir5116 Mir5121 Mir5125 Mir5135 Mir6339 Mir6346 Mir6357 Mir6361 Mir6366 Mir6394 Mir6398
Mir6401 Mir6402 Mir6404 Mir6409 Mir6410 Mir6414 Mir6420 Mir705 Mir706 Mir718 mmu-let-7e-3p mmu-let-7e-5p mmu-miR-107-3p mmu-miR-107-5p mmu-miR-1186b mmu-miR-125a-3p mmu-miR-125a-5p mmu-miR-128-1-5p mmu-miR-128-3p mmu-miR-1306-3p mmu-miR-1306-5p mmu-miR-130a-3p mmu-miR-130a-5p mmu-miR-132-3p mmu-miR-132-5p
mmu-miR-141-3p mmu-miR-141-5p mmu-miR-146b-3p mmu-miR-146b-5p mmu-miR-148a-3p mmu-miR-148a-5p mmu-miR-148b-3p mmu-miR-148b-5p mmu-miR-154-3p mmu-miR-154-5p mmu-miR-183-5p mmu-miR-1843a-3p mmu-miR-1843a-5p mmu-miR-188-3p mmu-miR-188-5p mmu-miR-1929-3p mmu-miR-1929-5p mmu-miR-1930-3p mmu-miR-1930-5p mmu-miR-1934-3p mmu-miR-1934-5p mmu-miR-1957a mmu-miR-195a-3p mmu-miR-195a-5p mmu-miR-199b-3p
mmu-miR-199b-5p mmu-miR-200c-3p mmu-miR-200c-5p mmu-miR-212-3p mmu-miR-212-5p mmu-miR-216b-3p mmu-miR-216b-5p mmu-miR-26b-3p mmu-miR-26b-5p mmu-miR-28a-3p mmu-miR-28a-5p mmu-miR-297c-3p mmu-miR-297c-5p mmu-miR-3058-3p mmu-miR-3058-5p mmu-miR-3060-3p mmu-miR-3060-5p mmu-miR-3065-3p mmu-miR-3065-5p mmu-miR-3071-3p mmu-miR-3071-5p mmu-miR-3073b-3p mmu-miR-3073b-5p mmu-miR-3076-3p mmu-miR-3076-5p
mmu-miR-3081-3p mmu-miR-3081-5p mmu-miR-3083-3p mmu-miR-3083-5p mmu-miR-3088-3p mmu-miR-3088-5p mmu-miR-3089-3p mmu-miR-3089-5p mmu-miR-3095-3p mmu-miR-3095-5p mmu-miR-30c-1-3p mmu-miR-30c-5p mmu-miR-30e-3p mmu-miR-30e-5p mmu-miR-3101-3p mmu-miR-3101-5p mmu-miR-3103-3p mmu-miR-3103-5p mmu-miR-3110-3p mmu-miR-3110-5p mmu-miR-320-3p mmu-miR-320-5p mmu-miR-328-3p mmu-miR-328-5p mmu-miR-344c-3p
mmu-miR-344c-5p mmu-miR-345-3p mmu-miR-345-5p mmu-miR-3471 mmu-miR-3544-3p mmu-miR-3544-5p mmu-miR-374b-3p mmu-miR-374b-5p mmu-miR-377-3p mmu-miR-377-5p mmu-miR-383-3p mmu-miR-383-5p mmu-miR-421-3p mmu-miR-421-5p mmu-miR-455-3p mmu-miR-455-5p mmu-miR-466a-3p mmu-miR-466a-5p mmu-miR-466p-3p mmu-miR-466p-5p mmu-miR-467d-3p mmu-miR-467d-5p mmu-miR-467e-3p mmu-miR-467e-5p mmu-miR-493-3p
mmu-miR-493-5p mmu-miR-496a-3p mmu-miR-496a-5p mmu-miR-497-3p mmu-miR-497-5p mmu-miR-5129-3p mmu-miR-5129-5p mmu-miR-5132-3p mmu-miR-5132-5p mmu-miR-532-3p mmu-miR-532-5p mmu-miR-541-5p mmu-miR-5615-3p mmu-miR-5615-5p mmu-miR-5623-3p mmu-miR-5623-5p mmu-miR-615-3p mmu-miR-615-5p mmu-miR-6392-3p mmu-miR-6392-5p mmu-miR-6537-3p mmu-miR-6537-5p mmu-miR-669a-3p mmu-miR-669a-5p mmu-miR-669c-3p
mmu-miR-669c-5p mmu-miR-683 mmu-miR-692 mmu-miR-708-3p mmu-miR-708-5p mmu-miR-874-3p mmu-miR-874-5p mmu-miR-9-3p mmu-miR-9-5p mmu-miR-99a-3p mmu-miR-99a-5p mmu-miR-99b-3p mmu-miR-99b-5p
